AKAP8
Homo sapiens, Harmonizome dataset NURSA Protein-Protein Interactions

A kinase (PRKA) anchor protein 8. This gene encodes a member of the A-kinase anchor protein family. A-kinase anchor proteins are scaffold proteins that contain a binding domain for the RI/RII subunit of protein kinase A (PKA) and recruit PKA and other signaling molecules to specific subcellular locations. This gene encodes a nuclear A-kinase anchor protein that binds to the RII alpha subunit of PKA and may play a role in chromosome condensation during mitosis by targeting PKA and the condensin complex to chromatin. A pseudogene of this gene is located on the short arm of chromosome 9. [provided by RefSeq, May 2011] (NCBI Entrez Gene Database, 10270)

Link: http://www.ncbi.nlm.nih.gov/gene/10270
Set type: interacting protein
Association: protein-protein associations by co-occurrence of proteins in complexes recovered using IP-MS
Measurement: protein complex by immuno-precipitation followed by mass spectrometry

Genes (1):
- ARFGEF1 (ARF guanine nucleotide exchange factor 1)
